Organism: Xenopus laevis
Source: Gene Ontology annotations
Aspect: molecular function
Evidence codes: IEA electronic annotation

Genes annotated directly (1):
- sgpl1.L (sphingosine-1-phosphate lyase 1 L homeolog): enables, IEA

GO term: sphinganine-1-phosphate aldolase activity
Catalysis of the reaction: sphinganine 1-phosphate = phosphoethanolamine + palmitaldehyde.
Identifier: GO:0008117
Parent terms: is a aldehyde-lyase activity
